Organism: Caenorhabditis elegans
Source: Alliance of Genome Resources disease annotations
Evidence codes: IEA electronic annotation

Associated genes (1):
- zen-4 (Kinesin-like protein): implicated via orthology, IEA based on KIF23 (Hsa), Kif23 (Mmu)

Disease: congenital dyserythropoietic anemia type IIIa
A congenital dyserythropoietic anemia characterized by nonprogressive mild to moderate hemolytic anemia, macrocytosis in the peripheral blood, intravascular hemolysis, and giant multinucleated erythroblasts in the bone marrow and that has material basis in heterozygous mutation in the KIF23 gene on chromosome 15q23.
Identifier: DOID:0111399
Synonyms: anaemia with multinucleated erythroblasts; anemia with multinucleated erythroblasts; CDAN3A; CDA type 3A; hereditary benign erythroreticulosis
Parent terms: is a autosomal dominant disease; is a congenital dyserythropoietic anemia
